thalamic
Homo sapiens, Harmonizome dataset GeneRIF Biological Term Annotations

Set type: biological term
Association: gene-biological term associations from literature-supported statements describing functions of genes
Measurement: association by literature curation

Genes (15):
- NTNG1 (netrin G1)
- APP (amyloid beta precursor protein)
- NRG1 (neuregulin 1)
- DRD2 (dopamine receptor D2)
- H3-3A (H3.3 histone A)
- GRID1 (glutamate ionotropic receptor delta type subunit 1)
- CBLN2 (cerebellin 2 precursor)
- DBI (diazepam binding inhibitor, acyl-CoA binding protein)
- SLC6A4 (solute carrier family 6 member 4)
- FOS (Fos proto-oncogene, AP-1 transcription factor subunit)
- AGTR1 (angiotensin II receptor type 1)
- CBLN1 (cerebellin 1 precursor)
- LRRC4C (leucine rich repeat containing 4C)
- CHAT (choline O-acetyltransferase)
- GABRA3 (gamma-aminobutyric acid type A receptor subunit alpha3)
